Inappropriate behavior
Homo sapiens, Human Phenotype Ontology gene annotations

An explicit or perceived action, demonstration, conduct, or language (verbal and written) that is contrary to generally accepted norms, rules, procedures, or unacceptable within the context in which it is carried out. Inappropriate behaviors could take place in a sexual or social context and could be aggressive, violent, impulsive, intimidating, or threatening in nature.

Identifier: HP:0000719
Synonyms: Inappropriate behaviour
Parent terms: is a Social disinhibition

Genes with this phenotype in their diseases (14):
- CHMP2B (charged multivesicular body protein 2B): frontotemporal dementia and/or amyotrophic lateral sclerosis 7 (OMIM:600795); Behavioral variant of frontotemporal dementia (ORPHA:275864, very frequent)
- DCTN1 (dynactin subunit 1): Perry syndrome (OMIM:168605)
- GM2A (ganglioside GM2 activator): GM2 gangliosidosis, AB variant (ORPHA:309246, frequent)
- GRN (granulin precursor): Behavioral variant of frontotemporal dementia (ORPHA:275864, very frequent)
- MAPT (microtubule associated protein tau): Behavioral variant of frontotemporal dementia (ORPHA:275864, very frequent)
- PIDD1 (p53-induced death domain protein 1): intellectual developmental disorder, autosomal recessive 75, with neuropsychiatric features and variant lissencephaly (OMIM:619827, 1/12)
- PRKAR1B (protein kinase cAMP-dependent type I regulatory subunit beta): PRKAR1B-related neurodegenerative dementia with intermediate filaments (ORPHA:412066, very frequent)
- PSEN1 (presenilin 1): Behavioral variant of frontotemporal dementia (ORPHA:275864, very frequent)
- SQSTM1 (sequestosome 1): Behavioral variant of frontotemporal dementia (ORPHA:275864, very frequent)
- TMEM106B (transmembrane protein 106B): Behavioral variant of frontotemporal dementia (ORPHA:275864, very frequent)
- TREM2 (triggering receptor expressed on myeloid cells 2): polycystic lipomembranous osteodysplasia with sclerosing leukoencephalopathy 1 (OMIM:221770); Behavioral variant of frontotemporal dementia (ORPHA:275864, very frequent)
- TYROBP (transmembrane immune signaling adaptor TYROBP): polycystic lipomembranous osteodysplasia with sclerosing leukoencephalopathy 1 (OMIM:221770)
- VCP (valosin containing protein): Behavioral variant of frontotemporal dementia (ORPHA:275864, very frequent)
- VPS13A (vacuolar protein sorting 13 homolog A): Choreoacanthocytosis (ORPHA:2388, occasional)
